Organism: Drosophila melanogaster
Source: Alliance of Genome Resources curated wild-type expression

Genes expressed here (21):
- Syn (Synapsin): (adult stage, immunohistochemistry) PMID:20127822
- brp (bruchpilot): (adult stage, immunohistochemistry) PMID:20127822
- Spred (Sprouty-related protein with EVH-1 domain): (third instar larval stage, in situ reporter) PMID:8798144; (third instar larval stage, in situ reporter) PMID:1363086
- Arr2 (Arrestin 2): (adult stage, immunohistochemistry) PMID:20869596
- Eps-15 (Epidermal growth factor receptor pathway substrate clone 15): (adult stage, immunohistochemistry) PMID:20127822
- Pect (Phosphoethanolamine cytidylyltransferase): (day 0 of adulthood, immunohistochemistry) PMID:30737130
- Delta (delta): (third instar larval stage, immunohistochemistry) PMID:7619731
- PlexA (Plexin A): (third instar larval stage, immunohistochemistry) PMID:20826677
- cdi (center divider): (third instar larval stage, immunohistochemistry) PMID:17118962; (prepupal stage, immunohistochemistry) PMID:17118962
- sdk (sidekick): (pupal stage P7, immunohistochemistry) PMID:29361567; (pharate adult stage P8, immunohistochemistry) PMID:29361567; 2 more
- Csp (Cysteine string protein): (adult stage, immunohistochemistry) PMID:20127822
- gogo (golden goal): (pupal stage P6, immunohistochemistry) PMID:18341990; (pupal stage P7, immunohistochemistry) PMID:18341990
- dlg1 (discs large 1): (adult stage, immunohistochemistry) PMID:20127822
- svp (seven up): (third instar larval stage, in situ reporter) PMID:1295747
- Khc (Kinesin heavy chain): (adult stage, immunohistochemistry) PMID:20127822
- ro (rough): (prepupal stage P4, immunohistochemistry) PMID:1974228; (wandering third instar larval stage, immunohistochemistry) PMID:1974228; 16 more
- rtp (retinophilin): (adult stage, immunohistochemistry) PMID:20739554
- rho (rhomboid): (pupal stage P7, in situ reporter) PMID:1363086; (pupal stage P5, in situ reporter) PMID:1363086; 14 more
- ninaE (neither inactivation nor afterpotential E): (adult stage, in situ reporter) PMID:10781948; (adult stage, in situ reporter) PMID:32383496; 2 more
- Trl (Trithorax-like): (pupal stage P6, immunohistochemistry) PMID:18033669; (pupal stage P7, immunohistochemistry) PMID:18033669
- S (Star): (third instar larval stage, RNA in situ) PMID:7924981

Further genes annotated to more specific terms (2):
- crb (crumbs)
- fra (frazzled)

Structure: photoreceptor cell R2
Outer photoreceptor cell of the adult eye whose rhabdomere is located in the middle of the longer of the two parallel sides of the trapezoid of rhabdomeres in each ommatidium. It has a single axon that projects along a single lamina optic cartridge (Fischbach and Dittrich, 1989; Wolff and Ready, 1993).
Identifier: FBbt:00004215
Synonyms: lamina receptor cell R2; R2
Parent terms: is a outer photoreceptor cell
Child terms with annotated genes: rhabdomere R2 (2); photoreceptor cell R2 stalk (1)
